SIN3
Saccharomyces cerevisiae, YeastEnrichr library PPI Hubs BioGRID 2018

Set type: interaction partners of the named gene

Genes (73):
ABF2, ASH1, CCR4, CCT4, CDC45, CKA1, CKA2, CKB1, CLN2, CMR1, CTI6, DEP1, DHH1, EAF3, FKH1, FKH2, FUN19, GCN5, GDB1, HAC1, HDA1, HEK2, HHF1, HHF2, HHT1,
HHT2, HMO1, HOS1, HTA2, HTB1, HTB2, IFH1, INO2, IOC3, ISW1, LSM4, MMS22, MTR10, NAB2, OPI1, PHO23, PHO4, PUF3, PXA2, RCO1, RPC82, RPD3, RSC8, RXT2, RXT3,
SAP30, SBP1, SDS3, SIN3, SNP1, SPT10, SPT21, SRP1, SSA1, SSB1, STB1, STB2, STB3, STB4, STB5, STB6, STM1, TAF4, TUP1, UME1, UME6, XBP1, YRA1
